GO term: intermembrane phospholipid transfer
Species: Candida parapsilosis CDC317
Database: Gene Ontology annotations
Description: The transport of phospholipids between membranes in which a phospholipid molecule is transported through an aqueous phase from the outer leaflet of a donor membrane to the outer leaflet of an acceptor membrane.
Identifier: GO:0120010
Parent terms: is a phospholipid transport; is a intermembrane lipid transfer
Aspect: biological process
Evidence codes: IEA electronic annotation

Genes annotated directly (1):
- CPAR2_407590 (uncharacterized protein): acts upstream of or within, IEA
